# postsynaptic density assembly

Organism: Homo sapiens
Source: SynGO expert annotations, shown on human orthologs

Genes annotated directly (6):
- C1QL2 (complement C1q like 2): (Cultured neurons, Non-neuronal tissue, Over-expression, Confocal) PMID 27133466
- C1QL3 (complement C1q like 3): (Cultured neurons, Non-neuronal tissue, Over-expression, Confocal) PMID 27133466
- CSMD2 (CUB and Sushi multiple domains 2): (Cultured neurons, Over-expression, Confocal) PMID 31068362
- NPTX1 (neuronal pentraxin 1): (Cultured neurons, RNAi / shRNA, Antagonist / agonist, Antibody, Confocal) PMID 29024665
- NRXN3 (neurexin 3): (Cultured neurons, Non-neuronal tissue, Over-expression, Confocal) PMID 27133466
- NTRK3 (neurotrophic receptor tyrosine kinase 3): (Intact tissue, Cultured neurons, Antagonist / agonist, Antibody, Confocal) PMID 21262467

Further genes annotated to more specific terms (20):
CASKIN1, CBLN1, CRIPT, FGFR1, GRID2, IL1RAP, LATS1, LRFN1, LRFN4, LRRC4B, LRRTM1, LRRTM2, NLGN1, NRXN1, PRICKLE1, PRICKLE2, PTK2B, PTPRD, PTPRS, SIPA1L1

Identifier: GO:0097107
Parent terms: under postsynaptic specialization assembly
Child terms with annotated genes: regulation of postsynaptic density assembly (20)
